# Leukoencephalopathy with Brainstem and Spinal Cord Involvement and Lactate Elevation

Organism: Homo sapiens
Source: Rat Genome Database disease ontology annotations
Evidence codes: EXP inferred from experiment; IAGP association of genotype and phenotype

Genes annotated directly (1):
- DARS2 (aspartyl-tRNA synthetase 2, mitochondrial): EXP from CTD; IAGP from ClinVar; IAGP from OMIM; 7 more

Identifier: DOID:9007747
Synonyms: DARS2-RELATED CONDITION; LBSL; LEUKOENCEPHALOPATHY WITH BRAIN STEM AND SPINAL CORD INVOLVEMENT AND LACTATE ELEVATION; LEUKOENCEPHALOPATHY WITH BRAIN STEM AND SPINAL CORD INVOLVEMENT-HIGH LACTATE SYNDROME; Mitochondrial Aspartyl-tRNA Synthetase Deficiency
Parent terms: is a mitochondrial metabolism disease; is a Leukoencephalopathies
